Compound: PD164009
Species: Homo sapiens
Database: Probes & Drugs

Targets (16):
- HTR1A (5-hydroxytryptamine receptor 1A): biochemical pActivity 5.61
- HTR1B (5-hydroxytryptamine receptor 1B): biochemical pActivity 5.61
- HTR1D (5-hydroxytryptamine receptor 1D): biochemical pActivity 5.61
- HTR1F (5-hydroxytryptamine receptor 1F): biochemical pActivity 5.61
- HTR2A (5-hydroxytryptamine receptor 2A): biochemical pActivity 5.61
- HTR2B (5-hydroxytryptamine receptor 2B): biochemical pActivity 5.61
- HTR2C (5-hydroxytryptamine receptor 2C): biochemical pActivity 5.61
- HTR3A (5-hydroxytryptamine receptor 3A): biochemical pActivity 5.61
- HTR3B (5-hydroxytryptamine receptor 3B): biochemical pActivity 5.61
- HTR4 (5-hydroxytryptamine receptor 4): biochemical pActivity 5.61
- HTR5A (5-hydroxytryptamine receptor 5A): biochemical pActivity 5.61
- HTR5BP (5-hydroxytryptamine receptor 5B, pseudogene): biochemical pActivity 5.61
- HTR6 (5-hydroxytryptamine receptor 6): biochemical pActivity 5.61
- HTR7 (5-hydroxytryptamine receptor 7): biochemical pActivity 5.61
- PLAU (plasminogen activator, urokinase): biochemical pActivity 4.4
- PNMT (phenylethanolamine N-methyltransferase): biochemical pActivity 4.82
